Cytosolic leucine-aag transfer rnas (TRNA-C-LEU-AAG)
Drosophila melanogaster, FlyBase gene groups

Identifier: FBgg0000433
Parent terms: subgroup of Cytosolic leucine transfer rnas (TRNA-C-LEU)

Members (4):
- tRNA:Leu-AAG-1-1 (transfer RNA:Leucine-AAG 1-1)
- tRNA:Leu-AAG-1-2 (transfer RNA:Leucine-AAG 1-2)
- tRNA:Leu-AAG-1-3 (transfer RNA:Leucine-AAG 1-3)
- tRNA:Leu-AAG-1-4 (transfer RNA:Leucine-AAG 1-4)
